regulation of mitotic cell cycle
Gallus gallus, Gene Ontology annotations

Any process that modulates the rate or extent of progress through the mitotic cell cycle.

Identifier: GO:0007346
Synonyms: mitotic cell cycle modulation; mitotic cell cycle regulation; modulation of mitotic cell cycle progression; regulation of mitotic cell cycle progression; regulation of progression through mitotic cell cycle
Parent terms: is a regulation of cell cycle
Regulates: regulates mitotic cell cycle
Child terms with annotated genes: regulation of mitotic nuclear division (66); regulation of mitotic cell cycle, embryonic (3); negative regulation of mitotic cell cycle (128); positive regulation of mitotic cell cycle (59); regulation of mitotic cell cycle phase transition (171); regulation of mitotic cell cycle DNA replication (1); regulation of mitotic spindle checkpoint (12)
Aspect: biological process
Evidence codes: IBA biological aspect of ancestor; IEA electronic annotation

Genes annotated directly: involved in, IBA (8):
CDK5RAP3, RPGR, YWHAE, PIM1, DLGAP5, MASTL, CDC26, RCC1

Genes annotated directly: involved in, IEA (19):
SIRT1, MCIDAS, FBXO5, A0A8V0YFC0, HNRNPU, NEK9, TTLL12, CDK10, SIK1, BRD7, SDCBP, RB1, GMNN, PLK1, LOC101751545, STOX1, TTC28, NEK7, CDKN1A

Genes annotated directly: involved in, IBA; IEA (4):
- AFAP1L2 (actin filament associated protein 1 like 2)
- CYLD (CYLD lysine 63 deubiquitinase)
- FOXM1 (forkhead box M1)
- PIM3 (pim-3 oncogene)

Further genes annotated to more specific terms (231):
FHL1, FOXA1, VPS4A, RAD17, E2F7, INO80, LOC426385, NEK11, INTS3, PTEN, BRCA1, KNTC1, TICRR, FZD3, NBN, CENPE, CDC16, CDK7, BTC, RPS6KB1, RAD21, GSG2, AMBRA1, PINX1, CDC14B,
RBL2, BRINP1, PLCB1, ABRAXAS1, CDKN2B, AVEN, KMT2E, ANKRD17, NPM2, TTL, CUL3, FANCD2, NKX3-1, RBL1, CDK2AP2, DACT1, HUS1, EME2, SPDL1, EGF, FBXO31, DYNC1LI1, WEE1, CCND2, DONSON,
RFWD3, TOM1L1, INHBA, A0A8V0YHD2, KLHL18, ADAMTS1, GPR132, RPS27L, MIIP, FAM107A, GAS1, PABIR1, RRM2B, PDXP, WAC, BRCC3, LGMN, PTPN6, EPGN, BMP7, MAD2L1, LSM11, STIL, ANAPC4, ANAPC5,
RRM1, BRINP3, APC, NUP62CL, DCUN1D3, BORA, PRPF4B, MARK3, CHMP4C, USP44, RPTOR, DUSP3, XPC, DDB1, DLG1, PLK3, CCND1, ERCC3, RDX, RGCC, HECA, UIMC1, DTL, NSMCE2, TAOK1,
APPL2, CDCA2, CDK1, SDE2, GPNMB, CAV2, FZR1, YTHDC2, RRM2, GEN1, VPS4B, ASNS, BUB1B, TOM1L2, CCND3, MNAT1, TIMELESS, NEK6, SKA3, MYO16, SMOC2, SASS6, ZWILCH, MDM2, RCC2,
PMS2, ANGEL2, OBSL1, MEIS2, ZNF207, ATR, CHFR, EREG, BRINP2, CLSPN, PRKDC, NME6, MAD2L1BP, ZFP36L2, PSME1, ANAPC7, NABP1, RAB11A, EIF4G1, FBXW5, PDIK1L, MKI67, RBM46, PPP2CA, CDC6,
CDC23, TGFA, NABP2, FGF10, MEIOC, BMP4, RIOK2, MAD1L1, CDC73, LRP5, TFAP4, CDC14A, KLHL22, RAD51B, CCNH, PRKCA, SCRIB, EDN3, SLC9A3R1, CHEK1, MSH6, ADAM17, PTPN3, BUB1, TOPBP1,
TAOK3, RINT1, KIF14, TRIM35, IGF1, TSNAX, RAD9B, CENPF, INSR, CCNE1, CDKN1C, CDK5RAP2, HSF1, ATM, TTK, ZFYVE19, CUL9, BRE, TEX14, CD28, FBXO43, RPA2, CRLF3, ZNF830, HECW2,
ATVR1, IGF2, TRIP13, STK35, CENPJ, LCMT1, LOC421255, ZW10, TPR, PDGFRB, USP2, CCDC57, GLTSCR2, USP22, CPSF3, CTNNB1, MTBP, HES1, TIPIN, XRCC3, MRE11, EME1, PSME3, BLM, LSM10,
CDKN1B, NDC80, MRNIP, ATF2, CDC25A, MBTPS1
